Organism: Homo sapiens
Source: miEAA, NPInter mature

microRNAs (6):
hsa-miR-4500, hsa-miR-299-3p, hsa-miR-376c-3p, hsa-miR-33a-3p, hsa-miR-33b-3p, hsa-miR-296-3p

microRNA set: RP3-399L15.1
